PMC5974201-Data Sheet 1.XLS-Young Vs Ageing Up-Node2
Homo sapiens, Enrichr library Rummagene signatures

Study: PMC5974201
Set type: gene sets mined from supplementary tables of open-access papers
Resource: https://rummagene.com/

Labelled up (429):
ACADS, ACP5, ACTB, ACVR1, ADH1A, ADH1B, ADH1C, ADM, ADRA1D, AEBP2, AFF1, AKT1, ALDH3B2, ANGPT2, ANXA1, APC2, APLNR, APP, ARRB2, ATF4, ATF7, ATG12, ATN1, AURKA, AURKB,
B2M, BAG3, BAG4, BANF1, BATF, BAX, BCL2, BCL6, BCR, BDP1, BMP2, BRCA1, BRD1, BTK, C1QA, C3, C5, CALCOCO2, CALML3, CASK, CASP3, CASP8, CATSPERT, CBL, CCDC85B,
CCL27, CCL4, CCL4L1, CCL4L2, CCL5, CCNT1, CD14, CD4, CD40LG, CD44, CD63, CD74, CD82, CDC6, CDC7, CDH2, CDK14, CDK4, CDKN1A, CDKN2C, CEACAM1, CEACAM5, CEACAM6, CEACAM7, CEBPA,
CEBPB, CEBPD, CEBPG, CENPA, CFL1, CHPF, CHPT1, CNTF, COL1A1, COL3A1, COPS6, CSF1R, CSK, CSRP3, CTBP2, CTCF, CTNNB1, CXCR4, CYFIP1, CYTH1, DAG1, DAPK1, DCN, DDX56, DHRS1,
DNAJA3, DYNLL1, E2F4, EBF1, EDN1, EFNB2, EGFR, EGR1, EHHADH, EHMT2, EIF3A, ELF1, ELK4, ELN, ELP1, EMD, ENO1, EP300, EP400, EPB41, ERBB2, ESCO1, ESR1, ETS1, EXOSC6,
EXOSC8, EXT2, EZR, FCER1G, FGF1, FGF2, FGFR1, FGR, FKBP1A, FKBP1C, FLII, FLNA, FN1, FOS, FOSL1, FOSL2, FOXA1, FOXA2, FTH1, FURIN, FXR2, FYN, G3BP1, GAB2, GAB4,
GADD45A, GADD45B, GAPDH, GATA2, GATAD2A, GGA1, GJA1, GLI3, GLO1, GMNN, GNAI3, GNAZ, GOPC, GPX1, GRB2, GRB7, GTF2F1, HAP1, HDAC1, HDAC3, HEXA, HEYL, HGS, HIF1A, HMGA1,
HMGCS1, HMGN3, HMOX1, HNRNPA1, HNRNPA1L2, HNRNPA1L3, HNRNPAB, HNRNPC, HNRNPCL1, HNRNPCL2, HNRNPCL4, HSPA5, HSPB1, HYAL2, ID3, IGF1, IL2, IL4, ILK, INHBE, IRAK1, IRF3, IRF7, IRS2, ITGA5,
ITGB2, ITGB4, ITGB5, ITPKB, JUN, JUNB, JUND, JUP, KAT2A, KCNJ2, KDM5B, KHSRP, KLF6, KLHL12, LAPTM5, LAT, LDHA, LDLR, LPIN1, LPL, LYN, MADCAM1, MAFF, MAFK, MAGED1,
MAOB, MAPK11, MAPK3, MAPK7, MAX, MBIP, MCM6, MDH1, MEPCE, MGAT1, MGST1, MITF, MMP14, MSN, MT1X, MT2A, MTR, MVD, MYL2, NAGK, NARS1, NCAM1, NCOR2, NEDD4, NEDD8,
NEK6, NF2, NFATC3, NFE2L2, NFKB1, NFKBIA, NOTCH4, NPHP4, NPPA, NPR2, NR1H2, NR3C1, NRF1, NUP214, OSGEP, OXSR1, P4HB, PACSIN1, PAK4, PARD6A, PCLAF, PCNT, PDE6D, PFKFB3, PFN1,
PGD, PGP, PIK3CA, PIM2, PIM3, PKN1, PLA2G4A, PLAU, PLAUR, PLCD3, PLCG1, PLEC, PLSCR1, PLXNB1, PML, PNPO, POLR2B, PPARG, PPIA, PPP1R15A, PREB, PRKAA2, PRKACA, PRKCA, PRKCD,
PRMT1, PRP4K, PRPF40A, PSAP, PSG1, PSG3, PSG4, PSG6, PSG7, PSG8, PSG9, PSMA4, PSMC5, PSTPIP1, PTAFR, PTGER4, PTPN6, PYCARD, RAB11B, RAB1A, RAB3A, RAB5B, RABAC1, RAC2, RAD21,
RAD51, RAD9A, RB1, RBM28, RBM4, RELA, RFX1, RFX5, RHOB, RNF139, RPLP0, RPLP0P6, RPS2, RPS6KA2, RXRA, RYR1, S100A10, S100A6, SCYL3, SDC2, SDCBP, SDHC, SDS, SERPINA3, SETDB1,
SGK1, SGPP1, SH2B2, SHC1, SKI, SKIC8, SKP1, SLC4A1, SMAD3, SMAD9, SMARCA4, SNRPG, SNRPGP15, SOD2, SP2, SPARC, SPI1, SPTAN1, SPTBN2, SPTLC2, SRF, SRGN, STAB2, STAT2, STAT3,
STIP1, SYK, TAF1, TAF1L, TAF7, TAL1, TBP, TCF4, TGFB1, TGFBR1, TGIF1, TIMP1, TLE1, TMEM53, TNFRSF14, TNFRSF1A, TNFRSF1B, TNNT1, TNRC6B, TOMM40, TP53, TRAF2, TSC22D3, TSG101, TUBB,
TUBGCP4, TYK2, TYROBP, UBC, UBE2D3, UBE2G2, UCN, UGP2, UNC13B, UPF2, UPP1, USF2, USP8, VCAN, VDR, VEGFA, VIM, VWF, WDR45, WNT10B, XRCC6, XRN1, YBX1, YWHAG, ZBTB12,
ZBTB7A, ZEB1, ZFP36, ZNF143
